Organism: Homo sapiens
Source: Rat Genome Database disease ontology annotations
Evidence codes: IAGP association of genotype and phenotype

Genes annotated directly (1):
- POGLUT1 (protein O-glucosyltransferase 1): IAGP from OMIM; IAGP from ClinVar PMID:25741868; IAGP from ClinVar PMID:28492532

Disease: autosomal recessive limb-girdle muscular dystrophy type 2Z
An autosomal recessive limb-girdle muscular dystrophy that is characterized by young-adult onset of slowly progressive proximal upper and lower limb muscle weakness and atrophy and that has material basis in homozygous mutation in the POGLUT1 gene on chromosome 3q13.
Identifier: DOID:0080762
Synonyms: AUTOSOMAL RECESSIVE LIMB-GIRDLE MUSCULAR DYSTROPHY TYPE 2R1; LGMD2Z; LGMDR21; LGMD type 2Z; limb-girdle muscular dystrophy 21; limb-girdle muscular dystrophy type 2Z
Parent terms: is a autosomal recessive limb-girdle muscular dystrophy
